Organism: Homo sapiens
Source: Enrichr library Rummagene kinases
Set type: gene sets mined from supplementary tables of open-access papers
Resource: https://rummagene.com/

Genes (22):
PDPK2P, ULK2, EIF4B, CAB39, VEGFA, AKT3, RPTOR, PGF, PIK3CD, RPS6KA3, PRKAA1, PIK3R1, PDPK1, MAPK3, RPS6KB1, TSC1, RPS6KA6, RICTOR, BRAF, MAPK1, PIK3CB, ULK1

Gene set: PMC10313934-mmc4.xlsx-KEGG MTOR SIGNALING PATHWAY-Symbol MTOR
Study: PMC10313934
